Organism: Homo sapiens
Source: HGNC gene groups

Members (2):
- TUBG2
- TUBG1

Gene group: Tubulin gamma family (TUBG)
Gamma-tubulin is an essential component of the microtubule organizing centers of eukaryotes. It is required for the nucleation of microtubule assembly from microtubule organizing centers in animal and fungal cells, and it is, consequently, essential for mitosis and for the organization of the microtubule cytoskeleton in these organisms. The two human genes encoding gamma-tubulin (TUBG1 and TUBG2) share 97.3% amino acid identity. References: PMID:10903841.
Identifier: HGNC group 3664
Parent terms: subgroup of Tubulins (TUB)
